Entella sp. Beaufort-W: curated Gene Ontology annotations
Source: UniProt-GOA
Evidence codes: ISS sequence or structural similarity

extracellular region (cellular component, GO:0005576)
- P86677 (Periviscerokinin-1): located in, ISS
- P86650 (Periviscerokinin-2): located in, ISS
